# ZNF431 (zinc finger protein 431)

Organism: Homo sapiens
Source: ChEA3 tissue library, adipose
Content: genes co-expressed with the factor in samples of this tissue

Co-expressed genes (300):
ZNF347, MDM4, ODF2L, SPEF2, GABPB2, ZFP14, ZSCAN30, SCAI, ZNF791, ZNF519, CFLAR, ABCC9, EFHC1, SMAD2, CAPS2, AGO3, TRMT10B, UBN2, RBM28, TCEANC2, ZNF264, ZNF493, FAM47E, ZNF280D, CYB5R4,
ZNF587, ZNF585B, CCDC125, MPV17L, CCDC30, ZNF789, CYB5R5, ZNF714, ZNF7, PCM1, ZNF440, FBXL20, USF3, TAF8, GOLGB1, MAPKAPK5, TYW5, HYKK, EYS, CATSPER2, ANKRD36B, EPB41L4A, FAM117B, CFAP251, SLFN12L,
N4BP2L2, GALR1, AKR1B15, REL, INTU, NHSL2, DRC8, SCAND2P, ELK4, ZNF292, NRDE2, KANSL1L, CASP10, ZNF675, ZNF780B, CFAP69, KLRD1, HELB, LRIG2, CYP4V2, BAZ2B, OLA1P3, ZNF670-ZNF695, FGF13, NCBP3,
CLASP2, ALPK1, ABI2, ZNF470, FAM241A, ZNF665, TEX9, WDPCP, GOLGA8R, WHAMMP3, ZNF677, DICER1, CSPG4P12, DNAL1, GLB1L3, XRN1, SACK1F, SLC35E3, PHACTR4, ZNF708, ZNF273, RABGAP1L, KYNU, UNC80, LRRC57,
CEP126, C4BPB, MYLK3, SECISBP2, ZNF814, RNF115, DENND2C, PDE6A, SFT2D2, TTC34, ALG11, ZNF667, ZNF439, ATXN3, SHPRH, ZNF429, NBPF9, RPS6KA5, FAM228B, ZKSCAN3, RPAP2, PHF3, PHC3, ZNF713, NOPCHAP1,
AK9, ACSM2B, ZNF765, AL023806.1, SSBP2, EP400P1, NSD3, NPAP1, ZNF660, RP11-124L9.2, GPR155, MTRFR, KLHL6, ZNF549, CCDC66, ZC3H12D, CCL28, B4GALNT2, KMT2A, RNFT2, TNFRSF9, C12orf76, POU2F1, AFF1, FRK,
MRTFB, RDH16, CCDC122, ZNF471, ITSN2, ZMYM6, PGM5P2, ANKRD36BP2, BRD10, SEPTIN7P2, KIAA2012, CEP112, SOX5, FIGN, PPIP5K2, LYST, ADGRF1, ZC3H14, PLEKHA5, NPIPB4, CCDC186, CTD-2311M21.2, SLC24A4, ZNF558, IYD,
MLLT10, ZNF562, GADL1, ATP10B, MCM9, TFDP2, KIF6, ZNF554, INO80D, PCBD2, AKAP9, ZNF621, VPS13B, SGK3, BOD1L1, TMEM236, USP8, DMAC2L, NSRP1, BDP1, RP11-455G16.1, PRRG4, CWF19L2, KCNB1, ZNF141,
NCMAP, ARHGEF9, DIAPH2, TUT4, RP11-44D5.1, THUMPD1, THAP6, POTEC, CTCFL, LINC02898, HTRA4, GPR82, UTRN, INO80C, HTN1, NPAT, AC008072.1, TBC1D32, ZNF611, SPINK9, GOLGA4, GFOD2, ZC3H6, ATF7IP2, ZBTB25,
BRWD3, WDFY2, CMSS1, RBM25, KPNA5, CEACAM8, ARID4A, HYPK, ASB3, OPRM1, ATF7IP, NKTR, KAT6B, SPDYE16, ST8SIA5, EPC1, XRCC2, STK33, GRM6, RP11-169L17.3, GATAD2B, MPHOSPH8, ZNF737, ZNF620, RP11-10O17.1,
MIPOL1, DPY19L2P2, SYNRG, CYP3A5, ZC3H8, SP1, ACSM2A, KMT2E, SCAF11, ZBTB8A, SLC27A5, FAM227A, OR7D2, WTIP, ZC3H11D, TPR, TCAF2, TMEM116, SMARCA2, ZNF844, TSEN2, WFDC1, DGKE, CCDC171, ZNF208,
ZDHHC21, DDHD1, NOS1, KCNV1, LIN28A, PARP15, STARD9, CEP95, STK3, ZBTB37, RSF1, RASEF, CNTRL, SHISA9, ANKRD12, HYCC2, GOSR1, NR2C2, PIAS1, NEDD4, MBD5, CA5A, ZNF674, CTD-2245F17.3, DZANK1
